Organism: Drosophila melanogaster
Source: FlyEnrichr library GO Biological Process 2018
Set type: genes annotated to a Gene Ontology biological process

Genes (17):
Acp26Aa, bai, BG642312, CHOp24, Drip, Dup99B, eca, egh, Est-6, Gadd45, Ide, loj, opm, p24-1, p24-2, SP, SPR

Gene list: regulation of oviposition (GO:0046662)
